Organism: Homo sapiens
Source: miEAA, GO Annotations indirect mature

microRNAs (369):
hsa-miR-7110-5p hsa-miR-8485 hsa-miR-1249-5p hsa-miR-548aa hsa-miR-6086 hsa-miR-3659 hsa-miR-1273h-5p hsa-miR-548aj-3p hsa-let-7b-5p hsa-miR-653-3p hsa-miR-4323 hsa-miR-378a-5p hsa-miR-149-5p hsa-miR-141-3p hsa-miR-8055 hsa-miR-6833-3p hsa-miR-124-3p hsa-miR-411-3p hsa-miR-548ar-3p hsa-miR-26b-5p hsa-miR-4268 hsa-miR-6772-5p hsa-miR-4680-5p hsa-miR-4287 hsa-miR-589-5p
hsa-miR-6787-3p hsa-miR-603 hsa-miR-449b-3p hsa-miR-4690-5p hsa-miR-3187-3p hsa-miR-145-5p hsa-miR-7-2-3p hsa-miR-3925-5p hsa-miR-1470 hsa-miR-3124-3p hsa-miR-6883-5p hsa-miR-4778-5p hsa-miR-6869-5p hsa-miR-466 hsa-miR-548ah-3p hsa-miR-608 hsa-miR-148b-3p hsa-miR-940 hsa-miR-362-3p hsa-miR-6760-5p hsa-miR-21-5p hsa-miR-942-3p hsa-miR-6508-5p hsa-miR-6770-5p hsa-miR-4658
hsa-miR-1233-5p hsa-miR-4436b-3p hsa-miR-648 hsa-miR-6779-5p hsa-miR-548am-3p hsa-miR-4284 hsa-miR-6845-3p hsa-miR-30c-1-3p hsa-miR-194-5p hsa-miR-519b-3p hsa-miR-4649-3p hsa-miR-548ac hsa-miR-15a-5p hsa-miR-6748-5p hsa-miR-6752-5p hsa-miR-3126-5p hsa-miR-5703 hsa-miR-6129 hsa-miR-1292-3p hsa-miR-6512-5p hsa-miR-519d-3p hsa-miR-192-5p hsa-miR-6133 hsa-miR-18b-3p hsa-miR-6881-3p
hsa-miR-3941 hsa-miR-1184 hsa-miR-7113-3p hsa-miR-4469 hsa-miR-32-5p hsa-miR-4428 hsa-miR-6891-5p hsa-miR-582-5p hsa-miR-7106-5p hsa-miR-6127 hsa-miR-92a-3p hsa-miR-6511a-5p hsa-miR-212-3p hsa-miR-629-3p hsa-miR-337-5p hsa-miR-339-5p hsa-miR-6746-5p hsa-miR-767-3p hsa-miR-429 hsa-miR-6828-3p hsa-miR-3944-5p hsa-miR-4733-5p hsa-miR-519c-3p hsa-miR-324-5p hsa-miR-548t-3p
hsa-miR-5681b hsa-miR-609 hsa-miR-5582-3p hsa-miR-4742-5p hsa-miR-4651 hsa-miR-4692 hsa-miR-367-3p hsa-miR-548az-3p hsa-miR-19b-3p hsa-miR-185-5p hsa-miR-548a-3p hsa-miR-4802-3p hsa-miR-6875-5p hsa-miR-4537 hsa-miR-3689b-3p hsa-miR-1252-3p hsa-miR-8081 hsa-miR-221-3p hsa-miR-635 hsa-miR-548c-3p hsa-miR-4796-3p hsa-miR-335-3p hsa-miR-31-5p hsa-miR-548x-3p hsa-miR-188-3p
hsa-miR-7152-3p hsa-miR-219b-3p hsa-miR-4529-5p hsa-miR-6873-3p hsa-miR-103a-3p hsa-miR-5590-3p hsa-miR-4696 hsa-miR-4434 hsa-miR-6840-3p hsa-miR-4700-3p hsa-miR-4686 hsa-miR-4270 hsa-miR-3678-3p hsa-miR-455-3p hsa-miR-4762-3p hsa-miR-335-5p hsa-miR-766-3p hsa-miR-155-5p hsa-miR-1910-3p hsa-miR-532-3p hsa-miR-877-5p hsa-miR-4514 hsa-miR-4728-5p hsa-miR-92b-3p hsa-miR-3679-3p
hsa-miR-7113-5p hsa-miR-761 hsa-miR-4510 hsa-miR-346 hsa-miR-130b-3p hsa-miR-502-5p hsa-miR-1321 hsa-miR-184 hsa-miR-381-3p hsa-miR-4685-3p hsa-miR-6842-5p hsa-miR-34a-5p hsa-miR-887-5p hsa-miR-2467-3p hsa-miR-4789-3p hsa-miR-20a-5p hsa-miR-3613-5p hsa-miR-552-3p hsa-miR-4713-5p hsa-miR-6754-5p hsa-miR-548ap-3p hsa-miR-451b hsa-miR-1207-3p hsa-miR-4756-5p hsa-miR-548d-3p
hsa-miR-548bb-3p hsa-miR-324-3p hsa-miR-6165 hsa-miR-214-3p hsa-miR-4432 hsa-miR-17-3p hsa-miR-423-3p hsa-miR-338-5p hsa-miR-4801 hsa-miR-6130 hsa-miR-152-3p hsa-miR-574-5p hsa-miR-150-5p hsa-miR-101-3p hsa-miR-7845-5p hsa-miR-7703 hsa-miR-548h-3p hsa-miR-3692-3p hsa-miR-376c-3p hsa-miR-149-3p hsa-miR-665 hsa-miR-10a-5p hsa-miR-3620-3p hsa-miR-4257 hsa-miR-4298
hsa-miR-6778-5p hsa-miR-7154-3p hsa-miR-379-3p hsa-miR-323a-3p hsa-miR-4441 hsa-miR-3619-5p hsa-miR-6774-5p hsa-miR-4640-5p hsa-miR-4672 hsa-miR-1302 hsa-miR-377-3p hsa-miR-7-1-3p hsa-miR-3159 hsa-miR-6776-5p hsa-miR-6499-3p hsa-miR-29b-2-5p hsa-miR-200b-3p hsa-miR-4691-3p hsa-miR-6788-5p hsa-miR-107 hsa-miR-24-3p hsa-miR-4516 hsa-miR-181b-2-3p hsa-miR-4455 hsa-miR-4775
hsa-miR-548j-3p hsa-miR-106b-5p hsa-miR-7156-3p hsa-miR-139-5p hsa-miR-4667-3p hsa-miR-22-3p hsa-miR-148a-3p hsa-miR-526b-3p hsa-miR-200c-3p hsa-miR-6797-5p hsa-miR-144-3p hsa-miR-3942-3p hsa-miR-100-5p hsa-miR-6780a-5p hsa-miR-3190-5p hsa-miR-2116-3p hsa-miR-8067 hsa-miR-143-5p hsa-miR-4482-5p hsa-miR-4768-3p hsa-miR-4798-5p hsa-miR-3609 hsa-miR-6867-3p hsa-miR-3158-5p hsa-miR-6878-5p
hsa-miR-6740-5p hsa-miR-6807-5p hsa-miR-3646 hsa-miR-4720-5p hsa-miR-34c-5p hsa-miR-4768-5p hsa-miR-548e-3p hsa-miR-6882-5p hsa-miR-6748-3p hsa-miR-3185 hsa-miR-4644 hsa-miR-195-3p hsa-miR-383-3p hsa-miR-5002-5p hsa-miR-454-3p hsa-miR-4325 hsa-miR-3130-5p hsa-miR-874-3p hsa-miR-3689c hsa-miR-4719 hsa-miR-105-5p hsa-miR-5689 hsa-miR-4731-3p hsa-miR-302f hsa-miR-4722-5p
hsa-miR-19a-3p hsa-miR-30b-3p hsa-miR-6803-5p hsa-miR-6736-3p hsa-miR-106a-5p hsa-miR-4485-3p hsa-miR-4306 hsa-miR-17-5p hsa-miR-34a-3p hsa-miR-212-5p hsa-miR-4682 hsa-miR-3173-3p hsa-miR-541-5p hsa-miR-377-5p hsa-miR-6790-5p hsa-miR-548z hsa-miR-548ae-3p hsa-miR-522-3p hsa-miR-708-3p hsa-miR-4267 hsa-miR-16-5p hsa-miR-4739 hsa-miR-548aq-3p hsa-miR-224-3p hsa-miR-6516-5p
hsa-miR-205-5p hsa-miR-3121-3p hsa-miR-5693 hsa-miR-548f-3p hsa-miR-4435 hsa-miR-548ah-5p hsa-miR-1205 hsa-miR-33a-5p hsa-miR-4668-5p hsa-miR-203a-3p hsa-miR-6785-5p hsa-miR-5003-3p hsa-miR-101-5p hsa-miR-659-3p hsa-miR-802 hsa-miR-6766-5p hsa-miR-375-3p hsa-miR-8088 hsa-miR-5700 hsa-miR-1915-3p hsa-miR-195-5p hsa-miR-7851-3p hsa-miR-7856-5p hsa-miR-8084 hsa-miR-877-3p
hsa-miR-6799-5p hsa-miR-4698 hsa-miR-20b-5p hsa-miR-181b-3p hsa-miR-200a-3p hsa-miR-8066 hsa-miR-1825 hsa-miR-142-5p hsa-miR-6849-3p hsa-miR-873-5p hsa-miR-6835-5p hsa-miR-130b-5p hsa-miR-519a-3p hsa-miR-15b-5p hsa-miR-30c-2-3p hsa-miR-1-3p hsa-miR-342-3p hsa-miR-363-3p hsa-miR-6751-5p hsa-miR-6764-5p hsa-miR-942-5p hsa-miR-193b-3p hsa-miR-496 hsa-miR-4799-5p hsa-miR-4420
hsa-miR-215-5p hsa-miR-590-3p hsa-miR-329-3p hsa-miR-4648 hsa-miR-6508-3p hsa-miR-490-3p hsa-miR-25-3p hsa-miR-93-5p hsa-miR-3689a-3p hsa-miR-4726-5p hsa-miR-300 hsa-miR-6756-5p hsa-miR-615-3p hsa-miR-544a hsa-miR-4524a-3p hsa-miR-3065-5p hsa-miR-4539 hsa-miR-10b-5p hsa-miR-16-2-3p

microRNA set: establishment of endothelial intestinal barrier (GO:0090557)
